17660535-TableS4c
Homo sapiens, Harmonizome dataset GeneSigDB Published Gene Signatures

Study: PMID:17660535
Link: http://genesigdb.org/genesigdb/signaturedetail.jsp?signatureId=17660535-TableS4c
Set type: PubMedID
Association: gene-PubMedID associations by PubMedID of publication reporting gene signature
Measurement: association by data aggregation

Genes (2562):
AAGAB, AAMP, AASS, ABAT, ABCA1, ABCB8, ABCC5, ABCF1, ABCG1, ABCG2, ABCG5, ABHD10, ABHD4, ACAA2, ACAD10, ACAD11, ACAT2, ACIN1, ACKR3, ACO2, ACOT1, ACOT13, ACOT7, ACP1, ACSL5,
ACSS2, ACTN4, ACVR1, ACY3, ACYP1, ACYP2, ADA, ADAM12, ADAMTS1, ADAMTS5, ADCY7, ADCY8, ADD1, ADD2, ADD3, ADGRA3, ADGRV1, ADHFE1, ADIPOR2, ADK, ADORA2B, ADPRS, ADSS1, ADSS2, AEBP1,
AFG3L2, AGFG2, AGR2, AGR3, AGRN, AHCYL1, AHI1, AHNAK, AHR, AIF1L, AIMP1, AIRE, AK3, AKAP12, AKIP1, AKIRIN2, AKT1, ALCAM, ALDH1A1, ALDH1A2, ALDH1A3, ALDH6A1, ALDH9A1, ALDOC, ALYREF,
AMOT, AMPD2, AMPD3, AMPH, ANAPC11, ANAPC16, ANGEL2, ANGPTL2, ANK3, ANKH, ANKHD1, ANKRD22, ANKRD24, ANKRD46, ANLN, ANO1, ANP32A, ANP32E, ANXA1, ANXA3, ANXA4, ANXA5, ANXA6, AP2S1, AP3B2,
AP3S1, APBB3, APC, APCDD1, APEX1, APIP, APLN, APOBEC2, APOE, APOM, APOOL, APP, APPL2, APRT, ARAP3, ARB2A, ARF1, ARF3, ARFGAP1, ARFRP1, ARG2, ARHGAP1, ARHGAP12, ARHGAP20, ARHGAP39,
ARHGEF10, ARHGEF2, ARHGEF7, ARID4B, ARIH2, ARL3, ARL4A, ARL6IP1, ARMC1, ARMCX2, ARMCX3, ARPC1B, ARPC3, ARPC4, ARPC5, ARPC5L, ARPP19, ARRB1, ARSG, ART3, ART5, ASAP1, ASB13, ASB8, ASF1B,
ASH1L, ASNSD1, ASPM, ASRGL1, ASTN1, ATG2B, ATG3, ATG4B, ATOH1, ATOX1, ATP11A, ATP13A3, ATP1A1, ATP1A2, ATP1B1, ATP1B3, ATP2B2, ATP2C1, ATP5F1A, ATP5F1C, ATP5F1E, ATP5MC1, ATP5MC2, ATP5ME, ATP5MG,
ATP5MJ, ATP5MK, ATP5PD, ATP6V0E2, ATP6V1C1, ATP6V1F, ATP9A, ATR, ATRN, ATXN10, ATXN7L3B, AURKA, AURKAIP1, AURKB, AUTS2, AVPI1, AZIN1, B2M, B3GALNT1, B3GNT2, B4GALT6, B9D2, BABAM1, BACE1, BAG1,
BAIAP2L1, BAMBI, BANF1, BBLN, BBOX1, BBS9, BCAP31, BCAS2, BCAS3, BCAT1, BCCIP, BCKDHA, BCKDHB, BCL2, BCL9, BCL9L, BCLAF1, BDNF, BET1, BEX3, BGN, BID, BIK, BIRC5, BKGD,
BLCAP, BLOC1S1, BLOC1S6, BLTP1, BMAL1, BMP2, BMP4, BMP6, BNIP3L, BNIPL, BOC, BOLA2, BORCS7, BPGM, BPTF, BRCA1, BRCC3, BRD3, BRD4, BRIX1, BSPRY, BTBD1, BTBD2, BTF3, BTF3L4,
BTG1, BTG2, BUB1, BUB3, BZW1, C11orf52, C11orf58, C12orf57, C14orf119, C1orf174, C1QTNF12, C1QTNF4, C21orf91, C22orf23, C2orf72, C2orf76, C6orf120, C9orf72, C9orf85, CA12, CA13, CA2, CA3, CAB39, CAB39L,
CABLES1, CACFD1, CACNA1H, CACNA2D1, CACNA2D3, CACNG4, CACUL1, CACYBP, CADM1, CADPS2, CALB1, CALB2, CALCA, CALD1, CALM1, CALML4, CALN1, CALU, CAMK1, CAMK1D, CAMK2B, CAMK2G, CAMK4, CAMSAP1, CAMTA2,
CAPN10, CAPN5, CAPN6, CAPRIN1, CARD10, CARMIL1, CASP8AP2, CASP9, CAV1, CBFA2T2, CBLN1, CBR4, CBX2, CBX5, CCDC34, CCDC80, CCNA2, CCNB1, CCNB2, CCND1, CCND2, CCNE2, CCNG1, CCNT2, CCT8,
CD177, CD1D, CD24, CD302, CD83, CD9, CDADC1, CDC20, CDC25B, CDC25C, CDC26, CDC37L1, CDC42, CDC42EP3, CDC42SE1, CDC45, CDC50B, CDC6, CDC7, CDCA3, CDH1, CDH11, CDH2, CDH4, CDH9,
CDK1, CDK11B, CDK2AP1, CDK7, CDKN1B, CDKN1C, CDKN2B, CDKN2D, CDS2, CDT1, CEACAM1, CELF1, CELF2, CELF4, CELSR1, CEMIP2, CENPA, CENPE, CENPH, CENPK, CENPN, CENPO, CENPQ, CEP112, CEP152,
CEP19, CEP41, CEP55, CEP85, CERK, CERS4, CES1, CETN2, CETN3, CFAP100, CFAP184, CFAP410, CFI, CGREF1, CHCHD1, CHCHD2, CHCHD6, CHCHD7, CHD1, CHD8, CHEK1, CHFR, CHGB, CHL1, CHMP3,
CHN1, CHODL, CHPF2, CHRNA1, CHRNA4, CHRNB1, CHRNG, CHST15, CHST5, CHURC1, CIAO2A, CIAO2B, CIB1, CIB2, CIC, CISD1, CITED4, CKB, CKS1B, CKS2, CLASRP, CLCC1, CLCN5, CLDN1, CLDN10,
CLDN11, CLDN23, CLDN4, CLDN8, CLIC1, CLOCK, CLPP, CLPX, CLSTN2, CLSTN3, CLTA, CLTRN, CLU, CMAS, CMC2, CMTM6, CNDP2, CNGA2, CNIH4, CNMD, CNN2, CNN3, CNOT4, CNP, CNPY2,
CNTN3, CNTN6, CNTNAP4, CNTROB, COA3, COG8, COL11A1, COL11A2, COL13A1, COL14A1, COL18A1, COL1A2, COL26A1, COL2A1, COL3A1, COL5A1, COL5A2, COL6A1, COL7A1, COL9A1, COL9A2, COL9A3, COMMD1, COMMD2, COMMD5,
COMMD6, COMT, COPS3, COPS6, COPS7B, COQ7, CORO2A, COX16, COX17, COX20, COX4I1, COX5A, COX6A1, COX6B1, COX6C, COX7A1, COX7A2, COX7C, COX8A, COXFA4, CPA2, CPE, CPEB2, CPEB4, CPQ,
CPSF2, CPXM1, CPXM2, CPZ, CRABP1, CRABP2, CRACR2B, CRAT, CREB3L2, CREG1, CRELD2, CRIM1, CRIPT, CRISPLD1, CRMP1, CRNKL1, CRTAC1, CRYAB, CRYM, CS, CSAD, CSDE1, CSGALNACT1, CSNK1A1, CSNK1D,
CSNK1E, CSNK2A1, CSNK2A2, CSRP2, CSTB, CSTF1, CSTF2, CTCF, CTH, CTNNA1, CTNNB1, CTNNBL1, CTNND2, CTPS1, CTSB, CTSF, CTSL, CUEDC1, CUEDC2, CUL4A, CUX1, CWC15, CWC27, CXCL12, CXCL14,
CXXC5, CYB561, CYB5A, CYB5B, CYB5D1, CYBC1, CYBRD1, CYCS, CYP1B1, CYP26A1, CYP2J2, CYP2S1, CYP39A1, CYP46A1, CYP4V2, CYP51A1, CYP7B1, CYS1, CYTH1, DAB1, DAB2, DACH1, DACH2, DAD1, DAPK2,
DAZAP1, DBF4, DBI, DCAF11, DCAF8, DCK, DCLK1, DCN, DCTPP1, DDC, DDIT4, DDIT4L, DDR1, DDT, DDX1, DDX10, DDX21, DDX27, DDX3X, DDX42, DDX56, DDX59, DEDD, DENND2B, DENND5A,
DENR, DEPDC7, DEPTOR, DERL2, DESI2, DGKA, DGKZ, DHCR24, DHRS4, DHX30, DIPK2A, DKK2, DKK3, DLGAP4, DLK1, DLK2, DLX1, DLX2, DLX3, DMAC1, DMD, DMKN, DNAAF4, DNAJB1, DNAJB11,
DNAJB13, DNAJB6, DNAJB9, DNAJC1, DNAJC13, DNAJC19, DNAJC2, DNAJC24, DNAJC5, DNAJC5B, DNAJC9, DNER, DNM2, DNMBP, DNMT1, DNMT3A, DOCK9, DPCD, DPH5, DPP4, DPY30, DPYD, DPYSL3, DPYSL4, DSC2,
DSCAML1, DSG2, DSP, DST, DSTYK, DTD1, DTL, DTNA, DTWD1, DUSP11, DUSP14, DUSP6, DUSP8, DUSP9, DUT, DYNC1I2, DYNLL1, DYNLRB1, DYNLT3, DYNLT5, E2F6, EBF1, EBF3, EBNA1BP2, EBPL,
ECEL1, ECI1, ECRG4, ECT2, EDA, EDC4, EDEM1, EDN1, EDNRB, EDRF1, EED, EEF1A2, EEF1AKMT1, EEFSEC, EEIG1, EFCAB14, EFHD1, EFHD2, EFNA1, EFNA5, EFNB2, EFR3A, EFS, EGFL6, EGFL7,
EGLN3, EHD3, EID1, EIF1AX, EIF1B, EIF2AK4, EIF2S2, EIF2S3, EIF3A, EIF3C, EIF3J, EIF3M, EIF4E, EIF4E2, EIF4E3, EIF4G1, EIF5, EIF5B, ELAC1, ELAVL4, ELOB, ELOC, ELOVL1, ELOVL5, ELOVL6,
ELP1, ELP5, EMB, EMC4, EMC6, EMC7, EMD, EME1, EMG1, EMID1, EMP1, ENAH, ENC1, ENG, ENO3, ENPEP, ENPP1, ENPP2, ENPP3, ENY2, EPB41L4A, EPB41L4B, EPDR1, EPHA7, EPHB3,
EPHX1, EPS8L2, EPYC, ERAP1, ERCC6L2, ERI2, ERICH3, ERMP1, ERO1A, ERP29, ESD, ESF1, ESPN, ESRP2, ESRRB, ETAA1, ETFA, ETFDH, ETS1, ETS2, ETV1, ETV3, EVA1A, EXO1, EXOSC1,
EXOSC10, EXOSC4, EXT2, EXTL3, EYA1, EYA4, F10, FAAP24, FABP5, FABP7, FADS2, FAM13C, FAM162A, FAM184B, FAM81A, FANCI, FASTKD2, FBLN2, FBN2, FBP1, FBXO2, FBXO4, FBXO6, FBXW11, FBXW2,
FBXW5, FCGR2A, FCGRT, FDFT1, FDPS, FEN1, FER, FEZ1, FEZ2, FFAR2, FGF11, FGF13, FGF9, FGFR1, FGFR2, FHOD3, FJX1, FKBP10, FKBP1A, FKBP9, FLNB, FMOD, FN1, FNBP1, FNTA,
FOS, FOXC1, FOXD1, FOXG1, FOXJ3, FOXO1, FOXP1, FRG1, FRK, FRMD4B, FRZB, FSCN1, FST, FSTL1, FTH1, FTL, FUCA1, FUCA2, FUT9, FXYD6, FZD2, FZD4, FZD6, FZD7, FZD8,
FZD9, G3BP2, G6PD, GAA, GABARAPL1, GABRE, GAD1, GAD2, GADD45B, GADD45G, GALK1, GALM, GALNT10, GALNT11, GALNT16, GALNT3, GALNT4, GALNT7, GAP43, GARS1, GAS1, GAS2, GAS6, GATA2, GATA3,
GCA, GCDH, GCNT2, GCSH, GDF10, GEMIN6, GEMIN7, GET4, GFER, GFUS, GGH, GGPS1, GGTA1P, GINS1, GJA1, GJB2, GJB4, GJC1, GLB1, GLCCI1, GLCE, GLDC, GLI2, GLO1, GLOD4,
GLRX, GLRX2, GLRX3, GM2A, GMNN, GMPR2, GNA13, GNA14, GNAI1, GNB2, GNG12, GNG3, GNG5, GNL2, GNMT, GOLGA3, GOLGA4, GOLIM4, GOPC, GOT1, GPALPP1, GPAM, GPATCH4, GPC1, GPC4,
GPM6A, GPM6B, GPN1, GPR155, GPR37, GPRASP1, GPRC5B, GPSM2, GPX6, GRAMD2B, GRB10, GRB14, GREB1, GREM2, GRIA2, GRIA3, GRIK1, GRM8, GRN, GRP, GRPEL1, GRTP1, GSDME, GSN, GSS,
GSTM2, GSTO1, GSTT1, GSTT2, GTF2B, GTF2H2, GTF2IRD1, GTPBP2, H1-2, H2AC25, H2AC4, H2AX, H2BC4, H3-3A, H4C1, HABP4, HACD3, HACD4, HADH, HAGH, HARS1, HASPIN, HAUS1, HAUS3, HAX1,
HBG2, HBS1L, HCFC1, HDAC11, HDAC2, HDAC5, HDAC6, HDGF, HELLS, HERC2, HES5, HES6, HEXA, HEY1, HEY2, HEYL, HGF, HIGD1A, HINFP, HINT1, HIP1, HIVEP2, HJURP, HK1, HLA-DMA,
HLA-E, HMGA2, HMGB1, HMGB2, HMGB3, HMGCS1, HMGCS2, HMGN3, HMOX2, HMX2, HMX3, HNMT, HNRNPA1, HNRNPA3, HNRNPAB, HNRNPC, HNRNPD, HNRNPDL, HNRNPUL2, HOMER2, HPGD, HS6ST1, HS6ST2, HSBP1, HSD17B10,
HSD17B12, HSDL2, HSP90AB1, HSPA2, HSPA4, HSPA4L, HSPA8, HSPB8, HSPE1, HTRA1, HYCC1, HYI, ID1, ID2, ID3, ID4, IDH3B, IDNK, IDUA, IER2, IER3, IER3IP1, IFITM3, IFT172, IFT20,
IFT38, IFT70B, IFT81, IGBP1, IGDCC3, IGDCC4, IGF1, IGF2, IGF2BP1, IGFBP2, IGFBP3, IGFBP4, IGFBP5, IGSF8, IK, IL11RA, IL13RA1, IL33, ILDR1, ILF2, IMMP1L, IMP3, IMPDH2, INCENP, ING1,
INPP5B, INSM1, INTS12, IQGAP2, IRF6, IRS1, IRX1, IRX2, IRX3, IRX5, IRX6, ISL1, ISL2, ISLR, ITFG1, ITGA2B, ITGA4, ITGA6, ITGAV, ITGB3BP, ITGB5, ITGB6, ITGBL1, ITM2A, ITM2B,
ITM2C, ITPR1, ITPR2, ITSN1, JADE1, JAGN1, JAK1, JAK2, JKAMP, JMJD1C, JMJD8, KCND2, KCNJ10, KCNMB2, KCNN4, KCTD1, KCTD10, KCTD14, KDELR3, KDF1, KDM6A, KDR, KGD4, KHDRBS2, KIF11,
KIF18A, KIF22, KIF2C, KIF4A, KIF5B, KIFC1, KLF4, KLF6, KLHL13, KLHL5, KMT2E, KNSTRN, KPNA2, KPNA6, KPNB1, KREMEN1, KRT18, KRT19, KRT23, KRT7, KRT8, KRTCAP2, KXD1, KYAT3, L2HGDH,
LACTB, LAD1, LAMB1, LAMC1, LAMP2, LAMTOR2, LAMTOR5, LAPTM4A, LARP4B, LBR, LCP1, LDAF1, LDAH, LDB1, LDHA, LDHB, LDLR, LGALS1, LGI1, LGMN, LGR5, LHX1, LIG1, LIMA1, LIMCH1,
LIME1, LIMS1, LITAF, LLPH, LMAN1, LMNA, LMO1, LMO4, LMO7, LOC102288414, LOXL2, LPP, LRIG1, LRP4, LRPAP1, LRRC1, LRRC49, LRRC61, LRRN1, LRRTM1, LRWD1, LSM12, LSM3, LSM4, LSM5,
LTAP1, LTBP3, LUC7L2, LUC7L3, LUM, LY6H, LYAR, LYNX1, MACIR, MACROH2A1, MAD2L1, MAFB, MAGED2, MAGEH1, MAGOH, MAL, MAN1A1, MAN2A1, MAN2C1, MANBA, MANF, MAOA, MAP2K1, MAP2K4, MAP3K12,
MAP3K7, MAP3K8, MAP4K3, MAP4K4, MAP7, MAPK10, MAPK13, MAPK8, MARCKS, MARVELD2, MASP1, MASTL, MATN4, MAU2, MB, MBOAT2, MCAM, MCFD2, MCM2, MCM3, MCM4, MCM6, MCM7, MCRIP2, MCTS1,
MCTS2, MDFIC, MDH2, MDM4, MDP1, ME2, MEA1, MED10, MED21, MED28, MED29, MED31, MED4, MEF2C, MEFV, MEIS1, MEIS2, MEIS3, MELK, MELTF, MEMO1, MEOX2, MEPCE, MEST, METRNL,
METTL17, MFAP2, MFHAS1, MFNG, MFSD1, MFSD6, MGA, MGLL, MGST1, MGST3, MICAL1, MICOS10, MICOS13, MID1IP1, MID2, MIEN1, MIF, MIF4GD, MINDY1, MINDY3, MIS18A, MIS18BP1, MISP, MITF, MIX23,
MKI67, MKLN1, MKRN2, MLF1, MLLT11, MMAA, MME, MMP15, MMP2, MMP23B, MNAT1, MNS1, MOGAT1, MOK, MORF4L1, MOXD1, MPDZ, MPHOSPH8, MPHOSPH9, MPND, MPP1, MPRIP, MPV17L, MPZL2, MRE11,
MRM3, MROH1, MRPL18, MRPL19, MRPL20, MRPL27, MRPL28, MRPL30, MRPL32, MRPL35, MRPL36, MRPL40, MRPL41, MRPL43, MRPL44, MRPL46, MRPL49, MRPL50, MRPL53, MRPL58, MRPS14, MRPS15, MRPS16, MRPS17, MRPS18A,
MRPS18B, MRPS18C, MRPS26, MRPS28, MRPS33, MRTO4, MSC, MSH3, MSH6, MSL1, MSL2, MSMO1, MSN, MTA2, MTA3, MTAP, MTCH2, MTDH, MTHFD1, MTHFS, MTM1, MTMR10, MTNR1A, MTPN, MTSS1,
MYCBP, MYCL, MYCN, MYL12B, MYL6, MYL9, MYO1C, MYO1H, MYO5A, MYO5B, MYO5C, MYO6, NAA15, NAA20, NAA38, NAB1, NAB2, NABP1, NACA, NACC2, NAGK, NANOG, NANS, NAP1L1, NAP1L2,
NAP1L3, NARS1, NASP, NAXD, NAXE, NBN, NCAM1, NCAPG, NCAPH, NCK1, NCKAP1, NCOA5, NDC80, NDFIP1, NDFIP2, NDRG1, NDRG2, NDRG4, NDUFA1, NDUFA12, NDUFA13, NDUFA2, NDUFA3, NDUFA5, NDUFA6,
NDUFA7, NDUFAF3, NDUFAF4, NDUFAF7, NDUFB11, NDUFB2, NDUFB3, NDUFB4, NDUFB5, NDUFB6, NDUFC1, NDUFC2, NDUFS4, NDUFS5, NDUFS6, NDUFS8, NECTIN3, NECTIN4, NEDD4, NEDD8, NEFL, NEFM, NEK1, NELFB, NES,
NET1, NEU1, NEURL1, NEUROD1, NFATC3, NFE2, NFE2L3, NFIB, NFIX, NFKB2, NFKBIA, NFKBIZ, NFU1, NFYB, NGFR, NGLY1, NGRN, NICN1, NID1, NID2, NIN, NISCH, NKAIN1, NKD1, NKD2,
NME1, NME5, NMNAT1, NMT1, NOC4L, NOMO1, NOP10, NOP2, NOP58, NOTCH1, NOTCH3, NOXO1, NPAS3, NPC2, NPM1, NPM3, NPNT, NPTN, NR1H2, NR2F1, NR2F2, NRAS, NRBP2, NRCAM, NREP,
NRIP1, NRIP3, NRP2, NSA2, NSF, NSG1, NSMCE1, NSMCE2, NSMF, NSUN2, NSUN4, NT5C, NTF3, NTM, NTN1, NTRK3, NTS, NUCB1, NUCB2, NUCKS1, NUCLEOLIN, NUDC, NUDT16L1, NUDT2, NUDT4,
NUMB, NUP160, NUP37, NUP43, NUP58, NUP62, NUP88, NUSAP1, OARD1, OFD1, OGFRL1, OGN, OLA1, OLIG1, OPLAH, ORC6, ORMDL1, ORMDL2, OS9, OSBPL1A, OSGEP, OSMR, OST4, OSTC, OTOA,
OTOG, OTOR, OTUB2, OTUD6B, OTX2, P2RX3, P3H3, PA2G4, PABPC1, PACS1, PADI2, PAFAH1B2, PAFAH2, PAK1, PAK2, PAK3, PALS2, PAM, PAPOLA, PAPSS2, PARD3, PARD6G, PARK7, PARL, PARM1,
PARN, PARP8, PASK, PAXIP1, PBK, PBXIP1, PCBP1, PCBP2, PCDH18, PCDH20, PCDH8, PCID2, PCLAF, PCM1, PCMT1, PCNA, PCNP, PCOLCE, PCOLCE2, PCSK2, PCSK5, PCYT1A, PDAP1, PDCD2, PDCD5,
PDCD6IP, PDCL, PDCL3, PDE4B, PDE4DIP, PDGFC, PDGFD, PDGFRA, PDHA1, PDK1, PDLIM1, PDPN, PDS5A, PDXDC1, PDZD11, PDZRN3, PEA15, PEG3, PENK, PER2, PER3, PERP, PFDN1, PFDN5, PFKFB2,
PFKL, PFN2, PGAM1, PGF, PGK1, PGP, PGPEP1, PGRMC2, PHACTR1, PHB2, PHF20, PHF5A, PHF8, PHKG2, PHLDB2, PHPT1, PIAS4, PIGF, PIGP, PIGQ, PIP5K1B, PIP5KL1, PKDCC, PKP2, PKP4,
PLA2G4A, PLA2G7, PLAAT3, PLAGL1, PLAT, PLCE1, PLD1, PLEC, PLEKHB1, PLEKHG6, PLET1, PLK4, PLOD1, PLOD2, PLPP1, PLPP3, PLSCR1, PLSCR2, PLTP, PLXDC2, PODXL, POFUT2, POLD1, POLD4, POLE,
POLE4, POLR1C, POLR1D, POLR1H, POLR2C, POLR2D, POLR2E, POLR2G, POLR2I, POLR2J, POLR2K, POLR2L, POLR3C, POLR3GL, POLR3K, POMP, POSTN, POU2AF1, PPA1, PPCS, PPDPF, PPIC, PPIE, PPIG, PPIH,
PPL, PPM1A, PPP1R11, PPP1R15A, PPP1R21, PPP1R3C, PPP1R7, PPP2R1B, PPP4R2, PRC1, PRDM1, PRDX1, PRELP, PREPL, PRIM1, PRIM2, PRKAR1A, PRKCB, PRKCH, PRKD3, PRNP, PROM1, PROS1, PROSER2, PRPF38A,
PRPF38B, PRPF40A, PRPSAP2, PRR15, PRRX2, PRSS23, PRSS35, PRSS8, PRXL2A, PSAT1, PSIP1, PSMA1, PSMA2, PSMA3, PSMA5, PSMA7, PSMB1, PSMB3, PSMB4, PSMC1, PSMC2, PSMC3, PSMC4, PSMD10, PSMD4,
PSME2, PSMG2, PSMG4, PSPH, PSRC1, PTCH1, PTEN, PTGDS, PTGER4, PTHLH, PTK2B, PTP4A1, PTP4A2, PTPRE, PTPRF, PTPRK, PTPRU, PTPRZ1, PTRH2, PTTG1, PURA, PUS3, PVR, QDPR, QKI,
QSER1, RAB11A, RAB15, RAB20, RAB2A, RAB31, RAB3GAP2, RAB3IP, RAB43, RAB4B, RAB6B, RAB9A, RABGAP1, RABGAP1L, RACGAP1, RAD50, RAD51, RAI1, RAI14, RALA, RANBP1, RANBP2, RANBP9, RAP1B, RAP1GDS1,
RAP2C, RARB, RASGRF1, RASSF8, RBBP6, RBBP8, RBM14, RBM25, RBM26, RBM3, RBM5, RBM6, RBMS1, RBMX2, RBP1, RBX1, RCAN2, RCAN3, RCBTB2, RCC2, RCN1, RCOR1, RCOR3, RDH10, RDX,
REEP1, REEP3, RELA, RELL1, REM1, RERG, RET, RETREG1, RETSAT, REX1BD, RFC4, RFLNB, RFTN2, RGCC, RGL3, RGS19, RGS2, RGS3, RGS4, RHBDD1, RHOA, RHOC, RHOJ, RHOT1, RHOU,
RHPN2, RIDA, RIMOC1, RIMS2, RIN1, RIPK1, RIPK4, RIT2, RLBP1, RLF, RLIM, RMI1, RMND1, RMND5A, RMND5B, RNASEH2C, RNASET2, RND2, RND3, RNF112, RNF128, RNF13, RNF14, RNF145, RNF157,
RNF207, RNF25, RNF43, RNF6, RNF7, ROMO1, ROR2, RPA2, RPA3, RPAP1, RPE, RPF2, RPL10, RPL11, RPL12, RPL13A, RPL14, RPL17, RPL18, RPL22L1, RPL23, RPL29, RPL34, RPL35A, RPL36,
RPL37, RPL37A, RPL38, RPL7L1, RPLP0, RPLP2, RPP14, RPRM, RPS11, RPS12, RPS14, RPS15, RPS16, RPS17, RPS19, RPS20, RPS21, RPS24, RPS25, RPS27L, RPS28, RPS29, RPS5, RPS6, RPS6KA2,
RPS7, RPS8, RPS9, RRAS, RRBP1, RREB1, RRM1, RRM2, RRP1B, RSAD2, RSPH1, RSPO2, RSRC2, RTN1, RTP4, RTRAF, RUFY3, RUSC1, RUSF1, RUVBL1, RXRG, S100A1, S100A11, S100A13, S100B,
SAFB2, SALL1, SALL2, SALL3, SAR1A, SARS1, SAT1, SATB1, SAXO6, SBNO1, SCAF8, SCAMP2, SCARA3, SCARB2, SCCPDH, SCEL, SCG5, SCHIP1, SCN11A, SCOC, SCX, SDC2, SDC4, SDHAF4, SDHB,
SDHD, SEC11C, SEC14L2, SEC22A, SEC61B, SEC61G, SEH1L, SEL1L3, SELENBP1, SEM1, SEMA3A, SEMA3B, SEMA3E, SEMA3F, SEMA4G, SEMA5A, SEMA5B, SEPTIN4, SERBP1, SERINC3, SERPINB5, SERPINE2, SERPINH1, SESN1, SET,
SETDB1, SF1, SF3A3, SF3B5, SF3B6, SFPQ, SFR1, SFRP1, SFXN2, SGCE, SGK1, SGK3, SGO1, SH3BGR, SH3BGRL, SH3GL2, SH3GLB2, SH3RF1, SHC3, SHCBP1, SHISA2, SHOC2, SHROOM1, SHROOM3, SIAE,
SIM2, SIN3A, SIN3B, SIPA1L2, SIRAL1, SIRT7, SIVA1, SIX1, SIX2, SKA1, SKP1, SLBP, SLC12A2, SLC15A2, SLC17A6, SLC1A3, SLC20A1, SLC20A2, SLC22A5, SLC24A3, SLC25A11, SLC25A13, SLC25A14, SLC25A20, SLC25A44,
SLC25A5, SLC25A51, SLC26A4, SLC26A6, SLC27A2, SLC29A1, SLC2A1, SLC2A3, SLC2A4, SLC30A2, SLC31A1, SLC32A1, SLC35B2, SLC35B4, SLC37A3, SLC38A10, SLC38A4, SLC39A8, SLC40A1, SLC44A2, SLC44A3, SLC45A3, SLC46A3, SLC4A1AP, SLC52A3,
SLC66A2, SLC6A14, SLC6A15, SLC6A6, SLC71A1, SLC7A10, SLC7A4, SLC9D1, SLCO1A2, SLCO5A1, SLF1, SLIRP, SLIT2, SLIT3, SLK, SLU7, SMARCB1, SMARCD1, SMC2, SMC4, SMC6, SMG5, SMIM11, SMIM14, SMIM8,
SMOC1, SMOC2, SMPD4, SMPDL3A, SMPX, SMU1, SMYD5, SNAP23, SNAP91, SNAPC3, SNAPIN, SNCA, SNCAIP, SNRPA1, SNRPB2, SNRPD1, SNRPD2, SNRPD3, SNRPE, SNRPG, SNTB1, SNX1, SNX18, SNX22, SNX6,
SOCS2, SOD2, SON, SORCS2, SORT1, SOS1, SOWAHA, SOX11, SOX17, SOX2, SOX21, SOX4, SOX6, SOX9, SP3, SPAG5, SPAG6, SPARCL1, SPC25, SPCS1, SPDL1, SPEF1, SPEG, SPG11, SPHK2,
SPINT2, SPIRE2, SPOCK1, SPOCK2, SPP1, SPPL2B, SPTAN1, SPTBN1, SPTLC1, SPTSSA, SPTSSB, SRD5A3, SREK1, SRFBP1, SRI, SRP9, SRRM1, SRRT, SRSF1, SRSF10, SSB, SSBP1, SSNA1, SSPN, SSR1,
SSRP1, SSU72, SSX2IP, ST13, ST3GAL5, ST3GAL6, ST6GAL1, STAM2, STAP2, STARD13, STARD5, STARD8, STAT6, STAU1, STAU2, STC1, STING1, STK11IP, STK26, STK39, STOML2, STRA13, STT3A, STX6, STX7,
STX8, STXBP2, STXBP3, SUB1, SUCLA2, SUMF1, SUMO2, SUN1, SUPT4H1, SURF1, SUV39H2, SUZ12, SYCE2, SYF2, SYK, SYNGR1, SYNPO, SYP, SYT13, SYT4, SYTL2, TAC1, TACC2, TACC3, TACR3,
TAF1D, TAF5L, TAF9, TANK, TAOK3, TARS2, TBC1D1, TBC1D23, TBCA, TBL1X, TBPL1, TBX1, TBX2, TBX3, TCEAL1, TCEAL9, TCF20, TCF25, TCF4, TCF7L1, TCIM, TCTN2, TCTN3, TDRD7, TDRP,
TEC, TECTA, TECTB, TEKT1, TEKT2, TENM2, TFAP4, TFB1M, TFPI, TGFA, TGFB2, TGFB3, TGFBI, TGFBR1, TGFBR2, TGIF1, THAP4, THBS1, THBS3, THOC2, THOC3, THOC7, THTPA, THUMPD3, THYN1,
TIAL1, TIAM1, TIFA, TIMCC, TIMELESS, TIMM10B, TIMM17A, TIMM17B, TIMM50, TIMM8B, TIMP3, TIPARP, TIPRL, TLE1, TLE2, TLK2, TLR2, TM2D1, TM2D2, TM2D3, TM4SF1, TM6SF1, TM9SF2, TM9SF3, TMA7,
TMBIM4, TMC6, TMCC2, TMCO1, TMED2, TMED7, TMED9, TMEM128, TMEM131, TMEM147, TMEM14C, TMEM158, TMEM167A, TMEM176B, TMEM183A, TMEM191C, TMEM216, TMEM223, TMEM242, TMEM258, TMEM38A, TMEM41A, TMEM9, TMOD1, TMPRSS2,
TMPRSS3, TMPRSS5, TMSB10, TMSB4X, TNC, TNFAIP1, TNFAIP2, TNFRSF19, TNFRSF21, TNK1, TNNI3, TNNT1, TNPO1, TNRC6A, TOM1L2, TOMM20, TOMM22, TOMM5, TOMM6, TOMM7, TOP2A, TOPBP1, TOR1B, TOX, TOX4,
TP53I13, TPBG, TPCN1, TPI1, TPM1, TPM2, TPM3, TPP1, TPR, TRADD, TRAF3IP2, TRAF5, TRAIP, TRAPPC1, TRAPPC4, TRDMT1, TRHR, TRIM2, TRIM24, TRIM25, TRIM26, TRIM37, TRIM62, TRIM8, TRIO,
TRIP13, TRIT1, TRMT1, TRMT10B, TRMT112, TRNT1, TRPC1, TRPC2, TSC1, TSC22D4, TSLP, TSN, TSPAN13, TSPAN2, TSPAN4, TSPAN7, TSPAN8, TTC1, TTC3, TTC39C, TTC8, TTK, TTLL3, TTYH1, TUBA4A,
TUBB3, TUBB4A, TULP3, TUSC3, TWF1, TXLNA, TXN, TXNDC16, TXNDC17, TXNDC5, TYMS, TYW1, U2AF1, U2SURP, UBAP2L, UBC, UBE2A, UBE2C, UBE2D3, UBE2F, UBE2G2, UBE2L3, UBE2R2, UBE2T, UBE3A,
UBL4A, UBLCP1, UBP1, UBQLN1, UBR4, UBR5, UBXN2B, UBXN6, UCHL3, UCHL5, UCK1, UCN2, UEVLD, UFSP2, UGDH, UGP2, UGT8, UHRF1, UMPS, UNC13B, UNC5B, UNC5C, UNG, UPP1, UQCC1,
UQCC2, UQCC3, UQCR10, UQCR11, UQCRB, UQCRC2, UQCRQ, USE1, USH1C, USO1, USP1, USP14, USP25, USP47, UTP3, UTP6, UTRN, VARS1, VAV3, VBP1, VCAM1, VCAN, VDAC3, VDR, VEGFA,
VEGFC, VIM, VIPAS39, VIT, VKORC1, VMA12, VMP1, VNN1, VPS28, VPS33B, VPS37B, VPS39, VPS52, VSTM2B, VWF, WASHC3, WASHC4, WASL, WBP1, WBP11, WDR31, WDR33, WDR43, WDR45, WDR46,
WEE1, WFDC2, WIF1, WIPI1, WNK2, WNK4, WNT4, WNT5A, WNT7A, WTAP, WWOX, WWTR1, XBP1, XPA, XPC, XPO7, XPOT, XRCC6, YAE1, YBX3, YIPF5, YPEL1, YWHAH, YWHAQ, YWHAZ,
ZBTB14, ZBTB20, ZC3H11A, ZC3HC1, ZCCHC10, ZCCHC14, ZDHHC14, ZDHHC16, ZDHHC2, ZFAND5, ZFAND6, ZFP36L1, ZFP36L2, ZFR, ZHX1, ZIC1, ZKSCAN1, ZMAT3, ZMYM6, ZMYND11, ZMYND19, ZNF23, ZNF24, ZNF260, ZNF281,
ZNF282, ZNF329, ZNF503, ZNF559-ZNF177, ZNF644, ZNF672, ZNF706, ZNF740, ZNF768, ZNF830, ZRANB1, ZWINT
